Gene set: PMC11612249-jvms-86-1265-s001.pdf-100-NR1D2_NR1D2
Species: Homo sapiens
Database: Harmonizome dataset Rummagene Transcription Factor Associations 2026
Study: PMC11612249
Set type: transcription factor
Association: gene-transcription factor associations from automated text-mining of biomedical literature
Measurement: association by text-mining

Genes (18):
WFS1, KIF12, ZNF652, MT-ND3, MIMS2, HSH2D, SLC17A2, RSPH14, SAMD13, NAA10, CP, GBP1, TOP3A, EMILIN2, CPM, CTDSP2, MON1A, ZBP1
